Organism: Homo sapiens
Source: Harmonizome dataset DisGeNET Gene-Phenotype Associations
Set type: phenotype
Association: gene-phenotype associations curated from genetic association studies
Measurement: genetic association by data aggregation from genome-wide association and other genetic association studies

Genes (94):
TMEM70, ACHE, CCDC88C, MAOA, ARSA, TRH, RFC1, POLG, ATP7A, SNCA, CACNA1A, CTDP1, ITM2B, PPP1R15B, NFASC, FIG4, SPTBN2, HTR1A, CAMTA1, ATXN10, TBP, LY6E, KCNJ10, CYP2D6, UROC1,
SACS, CSTB, ATXN3, ANO10, SCN8A, VWA3B, GJC2, UFC1, HYCC1, ABHD12, CHRM4, PPP2R2B, SCYL1, RARS1, ATN1, SCP2, PIK3CA, AFG3L2, PTEN, NKX2-1, ATXN2, NOP56, EPRS1, PSAP, MPLKIP,
CUL4B, ITPR1, CWF19L1, JPH3, ERCC3, RNF113A, ABCB7, FMR1, PRICKLE1, GSS, KIF1C, TK2, GTF2E2, VIM, TMEM106B, PLA2G6, ADRB2, DNAJC19, ADORA2A, TENM4, GTF2H5, SLC6A17, FBXO7, XPNPEP3, POLR3B,
FXN, SLC9A1, VLDLR, ERCC2, NONO, PNPLA6, ATP6AP2, TGM6, UBE3A, GJB1, SCARB2, ATCAY, AKT1, MRE11, NGLY1, SLC30A10, ATP2B3, FARS2, POLR3A

Set: Action Tremor
A tremor present when the limbs are active, either when outstretched in a certain position or throughout a voluntary movement. (Human Phenotype Ontology, HP_0002345)
Link: https://www.disgenet.org/browser/0/1/0/C0234376
